Organism: Mus musculus
Source: MSigDB 2026.2.Mm, Mammalian Phenotype Ontology

Members (17):
Abcb4, Cldn16, Cyp24a1, Cyp27a1, Cyp2r1, Fgf23, Galnt3, Gc, Kl, Phex, Slc34a1, Slc34a2, Slc34a3, Snx10, Tcirg1, Trpv5, Vdr

Gene set: MP_ABNORMAL_VITAMIN_D_LEVEL
any anomaly in the concentration of vitamin D, any of a group of related, fat-soluble compounds that are derived from delta-5,7 steroids and play a central role in calcium metabolism; specific forms of vitamin D include calciferol (ergocalciferol; vitamin D2) and cholecalciferol (calciol; vitamin D3)
Exact source: MP:0011228
